# G-protein beta-subunit binding

Organism: Danio rerio
Source: Gene Ontology annotations
Aspect: molecular function
Evidence codes: IBA biological aspect of ancestor; IEA electronic annotation

Binding to a G-protein beta subunit.

Genes annotated directly (2):
- oprm1 (opioid receptor, mu 1): enables, IBA
- rasd2b (RASD family member 2b): enables, IBA

Genes annotated directly: enables, IEA (9):
gngt1, gng12a, gng12b, gng14, gng10, gng4, gngt2b, si:dkey-204f11.64, si:ch211-286b5.5

Identifier: GO:0031681
Synonyms: G-beta protein subunit binding
Parent terms: is a protein binding
